'de novo' pyridoxal 5'-phosphate biosynthetic process
Escherichia coli K-12, Gene Ontology annotations

The chemical reactions and pathways resulting in the formation of pyridoxal 5'-phosphate, the active form of vitamin B6, from simpler components.

Identifier: GO:0036001
Synonyms: 'de novo' PLP biosynthesis; 'de novo' pyridoxal 5'-phosphate anabolism; 'de novo' pyridoxal 5'-phosphate biosynthesis; 'de novo' pyridoxal 5'-phosphate formation; 'de novo' pyridoxal 5'-phosphate synthesis
Parent terms: is a pyridoxal 5'-phosphate biosynthetic process
Aspect: biological process
Evidence codes: IBA biological aspect of ancestor; IMP mutant phenotype

Genes annotated directly (2):
- pdxH (pyridoxine/pyridoxamine 5'-phosphate oxidase): involved in, IMP PMID:16562115
- pdxB (erythronate-4-phosphate dehydrogenase): acts upstream of or within, IMP PMID:374678 | involved in, IBA
